Relations of Homo sapiens ARHGEF15 in curated interaction databases, through Pathway Commons

ARHGEF15 interacts with ATP5PD (BioGRID) [PMID 32203420]; BICD2 (IntAct/BioGRID) [PMID 30021884]; CALU (IntAct/BioGRID) [PMID 32203420]; CCNT1 (BioGRID) [PMID 32203420]; CDC42 (BioGRID) [PMID 32203420]; CDK7 (BioGRID) [PMID 36042349]; CEP55 (IntAct/BioGRID) [PMID 25416956, 26871637, 32296183]; CKMT1A (BioGRID) [PMID 32203420]; CKMT1B (BioGRID) [PMID 32203420]; CSTPP1 (IntAct/BioGRID) [PMID 16189514]; DDB1 (BioGRID) [PMID 32203420]; DDX42 (BioGRID) [PMID 32203420]; DNAJC5 (IntAct/BioGRID) [PMID 29997244]; EPHA4 (BioGRID) [PMID 12775584]; ESR1 (BIND) [PMID 15604093]; ESRRG (BIND/BioGRID) [PMID 15604093]; EZR (IntAct/BioGRID) [PMID 32203420]; FAM76B (BioGRID) [PMID 32203420]; FARSA (BioGRID) [PMID 32203420]; GORASP2 (IntAct/BioGRID) [PMID 32296183]; H1-5 (IntAct/BioGRID) [PMID 30021884]; HSD17B10 (BioGRID) [PMID 32203420]; KIF14 (BioGRID) [PMID 31586073]; LASP1 (BioGRID) [PMID 25416956]; MOB4 (IntAct/BioGRID) [PMID 16189514].
ARHGEF15 interacts with MRPS23 (IntAct/BioGRID) [PMID 32203420]; MSN (IntAct/BioGRID) [PMID 32203420]; PIN1 (BioGRID) [PMID 25416956]; PPP1R10 (IntAct/BioGRID) [PMID 32203420]; PRDX3 (BioGRID) [PMID 32203420]; PRKG1 (IntAct/BioGRID) [PMID 32296183]; PSPC1 (BioGRID) [PMID 32203420]; PTMA (IntAct/BioGRID) [PMID 32203420]; PYCR2 (BioGRID) [PMID 32203420]; RCN1 (BioGRID) [PMID 32203420]; RDX (IntAct/BioGRID) [PMID 32203420]; RHOA (BioGRID) [PMID 32203420]; RPS27A (BioGRID) [PMID 32203420]; SCRIB (BioGRID) [PMID 32203420]; SF3B5 (BioGRID) [PMID 32203420]; SH3RF1 (BioGRID) [PMID 32296183]; SHMT2 (BioGRID) [PMID 32203420]; SUGT1 (IntAct/BioGRID) [PMID 32203420]; UBAP2L (BioGRID) [PMID 32203420]; UBE3A (BioGRID) [PMID 21029865]; YY1 (BioGRID) [PMID 32203420]; ZNF326 (BioGRID) [PMID 32203420].